Organism: Gallus gallus
Source: miEAA, miRBase Seed family mature

microRNAs (1):
gga-miR-3524a

microRNA set: AGAAUCG
